Organism: Homo sapiens
Source: Harmonizome
curated annotations of genes with biological processes

## positive regulation of isotype switching to iga isotypes
Any process that activates or increases the frequency, rate or extent of isotype switching to IgA isotypes. (Gene Ontology, GO_0048298)
Genes: TGFB1, TNFSF13, NSD2

## regulation of cargo loading into copii-coated vesicle
Any process that modulates the frequency, rate or extent of cargo loading into COPII-coated vesicle. (Gene Ontology, GO_1901301)
Genes: INSIG1, SAR1A, SEC24B

## type b pancreatic cell maturation
A developmental process, independent of morphogenetic (shape) change, that is required for a type B pancreatic cell to attain its fully functional state. A type B pancreatic cell is a cell located towards center of the islets of Langerhans that secretes insulin. (Gene Ontology, GO_0072560)
Genes: NKX6-1, RFX3

## protein targeting to vacuole involved in ubiquitin-dependent protein catabolic process via the multivesicular body sorting pathway
The process of directing proteins towards the vacuole using signals contained within the protein, occurring that contributes to protein catabolism via the multivesicular body (MVB) pathway. (Gene Ontology, GO_0043328)
Genes: SNF8, VPS25, VPS28

## regulation of histamine secretion by mast cell
Any process that modulates the frequency, rate or extent of histamine secretion by mast cell. (Gene Ontology, GO_1903593)
Genes: SNX4, SNX6, VAMP2, VAMP3, VAMP7, VAMP8

## regulation of hepatocyte growth factor production
Any process that modulates the frequency, rate, or extent of hepatocyte growth factor production. (Gene Ontology, GO_0032646)
Genes: INHBB

## positive regulation of fructose 1,6-bisphosphate 1-phosphatase activity
Any process that increases the rate, frequency or extent of fructose 1,6-bisphosphate 1-phosphatase activity. Fructose 1,6-bisphosphate 1-phosphatase activity is the catalysis of the reaction: D-fructose 1,6-bisphosphate + H2O = D-fructose 6-phosphate + phosphate. (Gene Ontology, GO_0060550)
Genes: IFNG

## retrograde axon cargo transport
The directed movement of organelles or molecules along microtubules from the cell periphery toward the cell body in nerve cell axons. (Gene Ontology, GO_0008090)
Genes: HAP1, MGARP, NDEL1, NEFL, PAFAH1B1, SOD1

## glucocorticoid secretion
The regulated release of any glucocorticoid hormone into the circulatory system. Glucocorticoids are a class of steroid hormones that regulate a variety of physiological processes, in particular control of the concentration of glucose in blood. (Gene Ontology, GO_0035933)
Genes: GHRL

## maintenance of transcriptional fidelity during dna-templated transcription elongation
Suppression of the occurrence of transcriptional errors, such as substitutions and/or insertions of nucleotides that do not correctly match the template base, during the process of transcription elongation on a DNA template. (Gene Ontology, GO_0001192)
Genes: POLR2I

## positive regulation of oligodendrocyte progenitor proliferation
Any process that activates or increases the rate or extent of oligodendrocyte progenitor proliferation. (Gene Ontology, GO_0070447)
Genes: LYN

## active induction of host immune response by virus
The intentional, virally-encoded stimulation of a host defense response to viral infection. (Gene Ontology, GO_0046732)
Genes: SLC25A6, TGFB1

## epithelial cell proliferation involved in lung morphogenesis
The multiplication or reproduction of epithelial cells, resulting in the expansion of a cell population that contributes to the shaping of the lung. (Gene Ontology, GO_0060502)
Genes: BMP4

## regulation of hair cycle by canonical wnt signaling pathway
The series of molecular signals initiated by binding of a Wnt protein to a frizzled family receptor on the surface of the target cell, followed by propagation of the signal via beta-catenin, and ending with a change in transcription of target genes that modulates the rate, frequency or extent of the hair cycle. (Gene Ontology, GO_0060901)
Genes: CDH3

## negative regulation of smoothened signaling pathway involved in ventral spinal cord patterning
Any process that stops, prevents, or reduces the frequency, rate or extent of smoothened signaling that is involved in the patterns of cell differentiation in the ventral spinal cord. (Gene Ontology, GO_0021914)
Genes: IFT122, RFX4, TULP3

## protein import into peroxisome matrix, substrate release
The process by which the cargo protein is released into the peroxisomal matrix, following translocation across the membrane. (Gene Ontology, GO_0044721)
Genes: PEX14

## positive regulation of heart rate by epinephrine
The process in which the secretion of epinephrine into the bloodstream or released from nerve endings increases the rate of heart muscle contraction. (Gene Ontology, GO_0003065)
Genes: TPM1

## negative regulation of apoptotic process involved in metanephric nephron tubule development
Any process that stops, prevents or reduces the frequency, rate or extent of apoptotic process involved in metanephric nephron tubule development. (Gene Ontology, GO_1900218)
Genes: PAX2, PAX8

## regulation of endothelial cell chemotaxis to fibroblast growth factor
Any process that modulates the frequency, rate or extent of endothelial cell chemotaxis to fibroblast growth factor. (Gene Ontology, GO_2000544)
Genes: CXCL13, FGF1, FGF16, FGF18, FGF2, FGF4

## negative regulation of antigen processing and presentation of peptide or polysaccharide antigen via mhc class ii
Any process that stops, prevents, or reduces the frequency, rate, or extent of antigen processing and presentation of antigen (peptide or polysaccharide) via MHC class II. (Gene Ontology, GO_0002581)
Genes: HLA-DOA, HLA-DOB, THBS1

## negative regulation of steroid hormone biosynthetic process
Any process that decreases the frequency, rate or extent of the chemical reactions and pathways resulting in the formation of steroid hormones,compounds with a 1, 2, cyclopentanoperhydrophenanthrene nucleus that act as hormones. (Gene Ontology, GO_0090032)
Genes: ATP1A1, BMP2, BMP5, DKK3, PDE8B, REST

## microtubule-dependent intracellular transport of viral material
The directed movement of the viral genome or viral particle within the host cell cytoplasm along host microtubules. Microtubule-dependent transport involves motor proteins like dynein and kinesin and is mostly used by viruses that target their genomes to the nucleus. (Gene Ontology, GO_0075519)
Genes: DYNLT1

## negative regulation of dendritic cell cytokine production
Any process that stops, prevents, or reduces the frequency, rate, or extent of dendritic cell cytokine production. (Gene Ontology, GO_0002731)
Genes: BST2, JAK3

## myoblast migration involved in skeletal muscle regeneration
The process in which a myoblast migrates along an entire fiber to the site of injury. A myoblast is a mononucleate cell type that, by fusion with other myoblasts, gives rise to the myotubes that eventually develop into skeletal muscle fibers. (Gene Ontology, GO_0014839)
Genes: BIN3

## regulation of protein targeting to vacuolar membrane
Any process that modulates the frequency, rate or extent of protein targeting to vacuolar membrane. (Gene Ontology, GO_1900483)
Genes: VAMP7

## angiotensin-activated signaling pathway involved in heart process
An angiotensin receptor signaling pathway which contributes to a circulatory system process carried out by the heart. (Gene Ontology, GO_0086098)
Genes: CAV1, SRC

## negative regulation of nuclear-transcribed mrna catabolic process, deadenylation-dependent decay
Any process that stops, prevents or reduces the frequency, rate or extent of nuclear-transcribed mRNA catabolic process, deadenylation-dependent decay. (Gene Ontology, GO_1900152)
Genes: TOB1

## modulation of signal transduction in other organism involved in symbiotic interaction
Any process in which an organism modulates the frequency, rate or extent of the signal transduction pathways, the cascade of processes by which a signal interacts with a receptor, occurring in a second organism, where the two organisms are in a symbiotic interaction. (Gene Ontology, GO_0052250)
Genes: TNIP1

## regulation of activation-induced cell death of t cells
Any process that modulates the occurrence or rate of activation-induced cell death of T cells. (Gene Ontology, GO_0070235)
Genes: FADD, GPAM, RIPK3, TGFB2, TSC22D3

## positive regulation of glucocorticoid secretion
Any process that activates or increases the frequency, rate or extent of glucocorticoid secretion. (Gene Ontology, GO_2000851)
Genes: CRH, GAL, GALR1, GHRL, TAC1


Collection: GO Biological Process Annotations
